Organism: Homo sapiens
Source: MSigDB 2026.2.Hs, GO biological process

Members (5):
AGTR2, SERPINF2, MRGPRD, AGT, AGTR1

Set: GOBP_MAINTENANCE_OF_BLOOD_VESSEL_DIAMETER_HOMEOSTASIS_BY_RENIN_ANGIOTENSIN
maintenance of blood vessel diameter homeostasis by renin-angiotensin
Exact source: GO:0002034
